# PABPN1

Organism: Homo sapiens
Source: miEAA, NPInter precursor

microRNAs (2):
hsa-mir-411, hsa-mir-194-2
